# regulation of brown fat cell differentiation

Organism: Rattus norvegicus
Source: Gene Ontology annotations
Aspect: biological process
Evidence codes: IEA electronic annotation; IMP mutant phenotype; ISO sequence orthology; ISS sequence or structural similarity

Any process that modulates the rate, frequency, or extent of brown fat cell differentiation. Brown fat cell differentiation is the process in which a relatively unspecialized cell acquires specialized features of a brown adipocyte, an animal connective tissue cell involved in adaptive thermogenesis. Brown adipocytes contain multiple small droplets of triglycerides and a high number of mitochondria.

Genes annotated directly (5):
- Lep (leptin): involved in, ISS; IEA; ISO
- Mtor (mechanistic target of rapamycin kinase): involved in, IMP PMID:20133456
- Fto (FTO, alpha-ketoglutarate dependent dioxygenase): involved in, ISO
- Sirt1 (sirtuin 1): involved in, ISO
- Dusp10 (dual specificity phosphatase 10): acts upstream of or within, ISO

Further genes annotated to more specific terms (25):
Bmp7, Cbx4, Ffar4, Flcn, Fndc5, Hnrnpu, Mapk14, Mecom, Metrnl, Mir128-1, Mir128-2, Napepld, Pim1, Pin1, Prdm16, Ptgs2, Rreb1, Six1, Slc7a10, Sox13, St6gal1, Tfe3, Trpv4, Vstm2a, Zbtb7b

Identifier: GO:0090335
Parent terms: is a regulation of fat cell differentiation
Regulates: regulates brown fat cell differentiation
Child terms with annotated genes: positive regulation of brown fat cell differentiation (18); negative regulation of brown fat cell differentiation (7)
